GO term: negative regulation of catecholamine secretion
Species: Canis lupus familiaris
Database: Gene Ontology annotations
Description: Any process that stops, prevents, or reduces the frequency, rate or extent of the regulated release of a catecholamine.
Identifier: GO:0033604
Synonyms: down regulation of catecholamine secretion; down-regulation of catecholamine secretion; downregulation of catecholamine secretion
Parent terms: is a regulation of catecholamine secretion; is a negative regulation of amine transport; is a negative regulation of secretion by cell
Regulates: negatively regulates catecholamine secretion
Child terms with annotated genes: negative regulation of norepinephrine secretion (1); negative regulation of epinephrine secretion (1); negative regulation of dopamine secretion (1)
Aspect: biological process
Evidence codes: IEA electronic annotation

Genes annotated directly (2):
- CHGA (chromogranin A): involved in, IEA
- SYT4 (synaptotagmin 4): involved in, IEA

Further genes annotated to more specific terms (3):
- ADRA2A (adrenoceptor alpha 2A)
- CRH (corticotropin releasing hormone)
- SYT11 (synaptotagmin 11)
